GO term: mRNA cleavage factor complex
Species: Rattus norvegicus
Database: Gene Ontology annotations
Description: Any macromolecular complex involved in cleavage or polyadenylation of mRNA molecules.
Identifier: GO:0005849
Parent terms: is a nuclear protein-containing complex
Child terms with annotated genes: mRNA cleavage and polyadenylation specificity factor complex (17); mRNA cleavage stimulating factor complex (3)
Aspect: cellular component
Evidence codes: IBA biological aspect of ancestor; IEA electronic annotation; ISO sequence orthology; ISS sequence or structural similarity

Genes annotated directly (6):
- Clp1 (cleavage factor polyribonucleotide kinase subunit 1): part of, IEA; ISO
- Cpsf6 (cleavage and polyadenylation specific factor 6): part of, ISO
- Cpsf7 (cleavage and polyadenylation specific factor 7): part of, ISS; ISO
- Nudt21 (nudix hydrolase 21): part of, IEA; ISS; IBA; ISO
- Pcf11 (PCF11 cleavage and polyadenylation factor subunit): part of, IEA; IBA; ISO
- Scaf8 (SR-related CTD-associated factor 8): part of, IBA

Further genes annotated to more specific terms (16):
- Cpsf1 (cleavage and polyadenylation specific factor 1)
- Cpsf2 (cleavage and polyadenylation specific factor 2)
- Cpsf3 (cleavage and polyadenylation specific factor 3)
- Cpsf4 (cleavage and polyadenylation specific factor 4)
- Cpsf4l (cleavage and polyadenylation specific factor 4-like)
- Cpsf4l2 (cleavage and polyadenylation specific factor 4 like 2)
- Csnk1a1 (casein kinase 1, alpha 1)
- Cstf1 (cleavage stimulation factor subunit 1)
- Cstf2 (cleavage stimulation factor subunit 2)
- Cstf3 (cleavage stimulation factor subunit 3)
- Fip1l1 (factor interacting with PAPOLA and CPSF1)
- Ssu72 (SSU72 homolog, RNA polymerase II CTD phosphatase)
- Sympk (symplekin scaffold protein)
- Tut1 (terminal uridylyl transferase 1, U6 snRNA-specific)
- Wdr33 (WD repeat domain 33)
- Zc3h3 (zinc finger CCCH type containing 3)
